# NCIH1836

Organism: Homo sapiens
Source: Harmonizome dataset DepMap CRISPR Gene Dependency
Set type: cell line
Association: gene-cell line associations by sensitivity of cell line to gene knockdown
Measurement: relative cell proliferation

Small Cell Lung Cancer cell line (Cancer Dependency Map)

Genes (966):
FGFBP2, PPP1R13B, KBTBD11, GCNT1, INSM1, ACADM, CEP164, FAM13C, ANKRD10, IFFO2, IFNL2, CMTM2, HAO1, RFPL4B, STMN1, NHLH1, GSE1, ATP6V0A4, PGLYRP2, TSKS, ZNF280A, TEKTIP1, CEACAM4, KY, IL22RA2,
GUCD1, VAV1, TOX3, JAKMIP1, ANO6, NECAP2, PLIN2, F7, RAB17, PDCD4, IHH, KRTAP15-1, MYDGF, INF2, LGI2, SYT17, FGFBP1, KCNG2, HEXA, CCNE2, SMIM12, CLCA2, NEK7, CLPSL1, TBC1D24,
HHIPL1, SOHLH1, FBXW8, ASCL1, ZNF621, SOX4, SUSD1, RAB12, LRAT, PXDN, FGF14, TAOK1, CMC4, LAMP2, SELP, MYOF, SPTBN4, SH3GL2, HYCC2, TMEM178B, KCTD13, DYRK1B, OR4F15, TMEM163, TBC1D21,
NBL1, PLPPR2, ADAMTS12, VWC2L, CORIN, REEP5, PRAG1, KSR1, ZNF695, PAK5, TMED8, SAXO1, FOXI2, HFE, PALM, FOXA2, CCNJ, BTBD18, PMS2, MGAM, ADPRHL1, MINDY4, SOX21, CKAP4, TBX19,
SLC22A23, TJP3, CRYBB3, GIPC3, LUZP1, SEL1L3, CCN4, TRPV5, CELF5, SORCS3, FAM167B, ADGRB1, B3GALT1, TNFRSF13C, ATP13A2, WNT5A, AADAC, ZIM2, CTSE, URAD, HM13, ANGPTL7, TMEM37, HABP2, C1QTNF7,
TMEM200B, PREX2, FAM47E, RNF126, ABLIM3, AHSG, SELENON, STK26, IRAG1, CCK, PCDHGB4, GLP2R, CHN1, PTPRD, ANTKMT, ATP13A4, PPP1R3B, TBC1D25, ATG16L2, ARNT2, LGALS9C, NINJ2, TMED4, HACD1, DEFB127,
MUC21, SEMA4D, PCSK4, LIMA1, SLC22A2, NAB2, FAM217A, CCDC182, ANPEP, KCTD12, CA7, C11orf87, TIGIT, SIGLEC10, CAMK2D, COL17A1, TLCD5, ADAMTS10, HSD17B14, ANGPTL6, HMHB1, PDXP, PAFAH1B3, APOBEC3A, OAS3,
ME2, ASB1, NIT1, IL17A, CELA3A, SDCBP2, PNPLA5, SNX21, IFI27L1, BMP2, CATSPERD, CBLN1, TIMM21, OR1J2, FAM181B, PODNL1, TLE6, DGKG, OTOS, SLC39A3, CBR3, AMMECR1, PHLDA3, SPP2, MAP7D2,
SHTN1, KCNJ6, DNAAF9, CFAP90, FAABTP, UBN2, MOBP, OPRD1, ADAM10, RAX2, CIMAP2, CADM1, TRPM6, GNAL, RNF144A, PSAPL1, RASL11A, CIROZ, KCNG1, AGTRAP, OR52M1, GRIN2A, FOXA1, OTUD3, FREM1,
RTL8A, OR10G8, TACR3, DDI2, AKR1B1, PTPN21, KIAA0319, NPBWR2, RPS6KA5, TMCC2, CHIT1, MMP15, ASB12, JADE1, MROH2B, HLF, CALHM5, FFAR4, ZMYM6, HTR3E, UBE3C, CRYM, PRSS22, THBD, DCHS2,
UBR2, ITGA8, CXXC4, CA2, TEAD2, PRAMEF2, SAP30, WNT4, SAPCD1, PSMB9, STRIP2, RFNG, NPM2, TMSB4X, PTF1A, EML5, RAB43, MLANA, PNRC1, TUBAL3, EPB42, METRNL, PXMP2, BTBD6, SLC44A2,
ZNF550, FGF6, GOLGA3, TNFSF13B, USP26, OPRL1, ENKD1, WBP2NL, R3HDM4, TSSC4, PLEKHG1, CTNNBIP1, LRATD1, LRFN2, FGF18, TBC1D9B, CD274, PTH, PRSS12, ZNF250, R3HCC1L, RIPOR3, ZFYVE28, SLC7A13, MINDY2,
ACAD11, NEIL3, AADAT, NABP2, KIF1B, OTUB2, ARF5, SLAMF9, PDZRN4, DGCR6, LCK, PHOX2B, AOPEP, TNC, TMEM205, TMOD3, TSPAN14, THOP1, GPAT3, TMEM263, TMEM179, DIPK1C, SLC12A2, CTNNAL1, AP3B2,
HS3ST6, PHF19, DEFB1, ZIC1, CBLC, CXCL8, HADHB, ALDH4A1, CREB3L2, NAP1L2, CPXCR1, NME8, CPA4, AMDHD1, DECR2, PARD3B, NKX2-1, LRRC74A, MATN3, RBMXL3, PLA2G1B, PCK1, TREML1, GON7, RXFP3,
ACSL5, CYB561, TRMT44, CPPED1, CST9, NALCN, APOL2, PDGFA, GAL3ST4, SLC22A9, CALHM4, DPYS, CLBA1, CCKAR, CLEC1A, PDZD2, TMC7, PRR23C, SYNGR4, SERPINB2, NAGPA, SIGLEC7, GPR68, H1-10, SLCO5A1,
CFAP45, USP17L13, QDPR, BFAR, CBY1, TMEM134, PCDHB16, TRIM54, TTC19, SLC25A14, RNASET2, RIN1, PROX1, CRY2, BCL2L13, TACC2, BEX5, ADGRG1, ACY3, DGLUCY, ACOT6, OR7D4, VPREB3, SH3BGRL2, MTARC2,
TMCC1, ARAF, SLC51A, E2F1, RXRB, H3C1, OR5AK2, CIMIP6, KIAA0319L, CRISPLD2, SCUBE1, CRELD1, NDUFV3, GOPC, CCDC60, GALNTL5, CTRC, AK5, SHBG, PAX4, TNFAIP6, KCNE5, PAOX, PCDHA9, GABRE,
SLC17A4, ACTC1, TSPAN7, STARD9, C6orf118, ZNF415, B4GALNT3, RAB3D, ISLR2, FBXO31, ENPP2, KNSTRN, NUDT6, CEP290, ANXA6, SLC24A3, LCP2, GAMT, GJB4, SERPINA10, MON1B, CIMAP1B, NFKBIB, KMT2A, MYOM2,
NHSL3, ROM1, EN2, RTKN, TMEM184C, IFIT3, RLIM, DOK6, HMGN3, ABI3, ARHGEF19, ANO5, ATG10, TP53INP2, MC4R, PRSS48, WWOX, CBLN2, VIP, RBP5, BAMBI, ECI2, PRDM5, CYTIP, BORCS6,
HSP90AA1, HOXC13, MMD2, BARX1, CDKAL1, COMMD5, SMURF2, TEX22, RABL6, CIB1, PCMTD1, SLCO2A1, RGS16, ABHD16B, SIGLEC15, HIPK1, TEKT5, CDCA7L, ATP12A, C20orf202, EXOC3L4, ZNF16, ATP5IF1, DGKE, F12,
UTS2R, CYP21A2, RCN1, SCN4B, GNA14, CALB1, FBN3, KLLN, DCDC2, BABAM2, OR6B2, MAP2K6, TRIM56, MIB1, CCL1, SLC12A5, PRSS55, BCAP31, ALDH1A2, TFAP2E, H4C1, TMEM238, SYT3, SH2D3A, RMND5B,
NOX5, NAT9, RGS10, NKAIN1, GPRC5D, CFAP58, SPACA7, RASAL1, GALNT18, GLUD2, HUNK, MAP3K4, SLC5A9, PLA2G3, NR0B2, LILRB2, COMMD1, MAP9, SLIT3, IGSF21, KRTAP19-4, TAFA1, RCOR1, ZSCAN5A, CUTA,
PRF1, DCAF16, UPP1, IRF3, P2RX1, PLG, C1QTNF4, GPR135, IL17RA, SLC45A3, TLR6, RNFT1, NDUFA7, PDE4A, MUC5B, MID1, LAMA1, NDRG1, DRC12, CNGA2, RSPO3, SCUBE2, PLCB1, UCN, GALK1,
GUCY2C, ARMH2, CHST14, TOP3B, TRIM5, TMEM200A, H2BC26, FCMR, TRIM61, IL15, MAP2K2, ANK3, FLNB, TEX13B, PPM1H, EBPL, LTBP1, POPDC1, PTX3, USP45, MASP2, PNOC, TTC38, KMT2E, DUSP26,
SLITRK5, OLIG3, ITGA6, GXYLT2, EDN3, SLC41A1, IL40, FABP12, GARIN5A, MANF, SCRG1, ZNF484, SPMAP2, TMEM132B, MICB, RGS14, BIVM, LRRC17, CST9L, HINT2, TFF2, SMAD3, RXFP2, ASB11, RUNX2,
SLC52A3, HELQ, KLF2, RAMP1, PMAIP1, SIGLEC5, SQOR, HOXC6, OASL, LLGL1, OR10G7, MAP7, SPPL2A, OR11L1, FHL2, S1PR4, RBP1, CHFR, MAP6D1, SOX7, ZIC5, NKX2-4, PLPPR1, CAMK2N1, SLC25A33,
ZNF79, SEMA3D, DUS1L, GSTA4, ARSH, SPATA7, CHKB, ZBTB48, TSPYL1, RNF151, GALP, CIRBP, CCN6, ARSJ, PLA2G2D, CPXM2, ZBTB45, RPRM, STIMATE, GPR143, DEFB118, QSOX1, IGFL4, SELENOT, TCP11,
SLC17A2, ANGPTL1, FGF2, PIN1, AASDH, ECHDC2, LAPTM4A, NQO2, SLC25A29, SLC43A2, SDS, DNAJB11, FHOD1, DIRAS1, FOXH1, PRPSAP1, SDK2, EIF4H, CEP89, IFIH1, SYBU, ALPI, ENTHD1, FKBP1A, WTIP,
MROH1, CFAP97D1, ZNF454, DVL3, SAMD7, ADRA1B, TCF19, BTBD7, GPX6, RAP2A, GK5, PURA, SEMA6B, ITPR1, PLA2G5, SLC37A3, RBMXL2, PLA2G7, CNTNAP4, SLC33A1, SPATA2L, OR6C68, DZIP1L, ZNF862, OSR1,
PROSER2, SYCE1L, YPEL1, GLB1, FRMD1, AMPH, EXOC3L1, MED13L, ATP5MC1, CAPN10, TBR1, SPAM1, TYRP1, MT3, CPLANE2, CREB3, TIMP4, CRHBP, ZFP69, DLG3, MS4A7, PATE4, SGTA, TMEM215, CD200R1,
HOXC10, PRAMEF20, CREB3L1, ZNF606, TMT1B, GRAMD1B, MAF1, ATP10B, BTBD17, PLEKHN1, RBP2, ACRV1, MOB3A, CSTPP1, CD83, SLAIN1, GADD45G, EPHA7, SLC1A6, BRPF1, ADGRF3, ADRA1A, CMBL, MTMR7, PDE8B,
ARSG, CITED1, CARD19, SEPTIN5, RIMKLB, SPINK7, PMP22, SLC35F1, ZNF436, MMP11, CPAMD8, IRS2, KIF9, TMEM43, OCSTAMP, PBX4, CATSPERB, SLC25A17, ZFP69B, RASA2, HAPLN3, ESRP2, SDHAF3, YIPF7, ZNRF1,
ABRAXAS2, HABP4, CORO1C, TRIM63, TMEM170A, IL10RA, AFAP1L2, RPRML, TPH2, FRMPD4, SEC14L3, PSPN, APOC3, LIN9, ANKRD6, BMPR2, PROK2, HACD2, CHST11, BPGM, TCEA3, TEKTL1, HOXC5, ZNF473, CEP170B,
CLDND2, NR3C2, FUOM, COP1, S100PBP, RNF112, CRMP1, PHLDB1, AMFR, DTD1, CLEC1B, PCDH19, SMCO4, RPL41, WNT9B, SMIM15, NPR1, PKP1, IYD, LSP1, ZNF160, OR52N1, ZNF132, RELCH, USP14,
GZMK, ACVR2B, ZKSCAN5, HECA, TMEM255A, ZSCAN20, MFAP4, TRIM25, ARHGEF10L, DIO1, LEMD3, TNFRSF10B, BEND4, TOMM6, ZHX2, CLEC11A, ZNRD2, TMEM97, CLEC16A, CNIH4, H2AC11, CILP, CLN5, OR1N2, KIAA2013,
OR2G3, BCAT2, ADAMTSL3, SLC25A48, IGFBP1, ID4, PYCR3, C10orf88, PLIN5, CCDC66, EGFL6, KAT6A, TMEM121, MAGEA11, HLA-DMB, FGF22, DKK2, ETV7, ARL4D, SYNJ2BP, LOX, SOX1, IL24, SPPL2C, OR1E2,
IZUMO4, CCDC88C, IDUA, TTLL11, GRIA4, SPIRE1, CDC42BPB, TAAR6, STAU2, OLFML2A, INKA1, SH3GL3, PNPO, ADGRL2, ENTREP1, AFF1, MATN1, HEPHL1, SLC35E3, OR6N2, GPR176, OR4X1, OR1J4, TMEFF2, METTL5,
OR6M1, EFCAB11, FAM114A2, UBE2QL1, PPID, DAG1, ETFA, MMP1, CLDN11, HNRNPR, PLIN3, SMC1B, PPP4R3A, BTN3A3, OR7A10, NAALADL2, PSRC1, ZMYND11, PDLIM5, DUSP14, EPS8L1, GLIS2, LMO1, PKP4, DGCR6L,
USP22, LMBR1, FBXO36, NRG4, CBX7, FOXJ2, PRR7, PGK2, SULT1B1, APMAP, NSUN7, ABAT, ERI2, FEZF2, C2orf69, ITGAX

Link: https://depmap.org/portal/cell_line/ACH-000559
